Organism: Homo sapiens
Source: Probes & Drugs

Targets (5):
- A085R: cellular pActivity 5.75
- ALKBH5 (alkB homolog 5, RNA demethylase): inhibitor; covalent
- BBOX1 (gamma-butyrobetaine hydroxylase 1): biochemical pActivity 4.49
- EGLN1 (egl-9 family hypoxia inducible factor 1): biochemical pActivity 6.19; cellular pActivity 5.41
- FTO (FTO alpha-ketoglutarate dependent dioxygenase): biochemical pActivity 5.55

Compound: FG-2216
